luteinizing hormone signaling pathway
Homo sapiens, Gene Ontology annotations

A G protein-coupled receptor signaling pathway initiated by luteinizing hormone binding to its receptor on the surface of a target cell, and ending with the regulation of a downstream cellular process.

Identifier: GO:0042700
Synonyms: luteinizing hormone signalling pathway
Parent terms: is a G protein-coupled receptor signaling pathway
Aspect: biological process
Evidence codes: IBA biological aspect of ancestor; IEA electronic annotation; IMP mutant phenotype; ISS sequence or structural similarity

Genes annotated directly (3):
- EREG (epiregulin): involved in, ISS; IEA
- LHB (luteinizing hormone subunit beta): involved in, IBA
- LHCGR (luteinizing hormone/choriogonadotropin receptor): involved in, IMP PMID:11847099; IBA
